Organism: Canis lupus familiaris
Source: Gene Ontology annotations
Aspect: biological process
Evidence codes: IEA electronic annotation

Genes annotated directly (2):
- CD36 (CD36 molecule): involved in, IEA
- PRKCD (protein kinase C delta): involved in, IEA

Further genes annotated to more specific terms (1):
MGST1

GO term: cellular response to hydroperoxide
Any process that results in a change in state or activity of a cell (in terms of movement, secretion, enzyme production, gene expression, etc.) as a result of a hydroperoxide stimulus. Hydroperoxides are monosubstitution products of hydrogen peroxide, HOOH.
Identifier: GO:0071447
Parent terms: is a response to hydroperoxide; is a cellular response to oxidative stress; is a cellular response to oxygen-containing compound
Child terms with annotated genes: cellular response to lipid hydroperoxide (1)
